# N(1)-acetylpolyamine oxidase activity

Organism: Rattus norvegicus
Source: Gene Ontology annotations
Aspect: molecular function
Evidence codes: ISO sequence orthology

Catalysis of the reaction: N(1)-acetylspermine + O2 + H2O = 3-acetamidopropanal + spermidine + H2O2. Also converts N(1)-acetylspermidine to putrescine, and N(1),N(12)-diacetylspermine to N(1)-acetylspermidine.

Genes annotated directly (1):
- Paox (polyamine oxidase): enables, ISO

Identifier: GO:0052903
Parent terms: is a polyamine oxidase activity
